meiosis I spindle assembly checkpoint signaling
Candidozyma auris, Gene Ontology annotations

Any spindle assembly checkpoint that is involved in meiosis I.

Identifier: GO:1905318
Synonyms: meiosis I spindle assembly checkpoint
Parent terms: is a meiotic spindle assembly checkpoint signaling; is a negative regulation of meiosis I
Aspect: biological process
Evidence codes: IEA electronic annotation

Genes annotated directly (1):
- B9J08_005136: acts upstream of or within, IEA
